transcription coregulator activity
Arabidopsis thaliana, Gene Ontology annotations

A transcription regulator activity that modulates the transcription of specific gene sets via binding to a DNA-binding transcription factor at a specific genomic locus, either on its own or as part of a complex. Coregulators often act by altering chromatin structure and modifications. For example, one class of transcription coregulators modifies chromatin structure through covalent modification of histones. A second class remodels the conformation of chromatin in an ATP-dependent fashion. A third class modulates interactions of DNA-bound DNA-binding transcription factors with other transcription coregulators.

Identifier: GO:0003712
Synonyms: transcription cofactor activity; transcription coreceptor activity; transcriptional co-regulator
Parent terms: is a transcription regulator activity
Child terms with annotated genes: transcription coactivator activity (47); transcription corepressor activity (54)
Aspect: molecular function
Evidence codes: IBA biological aspect of ancestor; IDA direct assay; IEA electronic annotation; IMP mutant phenotype; IPI physical interaction

Genes annotated directly (22):
- AT1G62970 (Chaperone DnaJ-domain superfamily protein): enables, IPI with WUS PMID:33445404
- AT1G72390 (nuclear receptor coactivator): enables, IEA; IBA
- AT2G22370 (mediator of RNA polymerase II transcription subunit): enables, IMP PMID:24451981; IEA; IBA
- AT3G54500 (agglutinin-like protein): enables, IDA PMID:25012192; IBA
- AT3G58000 (VQ motif-containing protein): enables, IDA PMID:38629459
- AT5G02850 (hydroxyproline-rich glycoprotein family protein): enables, IEA; IBA
- AT5G20170 (RNA polymerase II transcription mediator): enables, IEA; IBA
- AT5G64170 (dentin sialophosphoprotein-like protein): enables, IDA PMID:25012192; IBA
- BBX28 (B-box type zinc finger family protein): enables, IDA PMID:33082412
- CIP4 (COP1-interacting protein 4): enables, IDA PMID:11226193
- HFR1 (basic helix-loop-helix (bHLH) DNA-binding superfamily protein): enables, IMP PMID:21205034
- MED32 (mediator of RNA polymerase II transcription subunit-like protein): enables, IDA PMID:33777083; IBA
- NF-YB2 (nuclear factor Y, subunit B2): enables, IDA PMID:28526714
- NF-YC3 (nuclear factor Y, subunit C3): enables, IDA PMID:28526714
- NPR1 (regulatory protein (NPR1)): enables, IDA PMID:26269953; IMP PMID:26269953
- PAR1 (phy rapidly regulated 1): enables, IMP PMID:21205034; IBA
- SEU (SEUSS transcriptional co-regulator): enables, IMP PMID:11782418; IBA
- SFR6 (sensitive to freezing 6): enables, IDA PMID:33777083; IBA
- STO (B-box zinc finger family protein): enables, IDA PMID:25656233
- SWP (RNA polymerase II transcription mediator): enables, IDA PMID:33777083; IEA; IBA
- TFL1 (PEBP (phosphatidylethanolamine-binding protein) family protein): enables, IMP PMID:21890645
- ZPR3 (binding protein): enables, IDA PMID:18408069; IBA

Genes annotated directly: enables, IBA (58):
- AIF1 (AtBS1(activation-tagged BRI1 suppressor 1)-interacting factor 1)
- AL1 (alfin-like 1)
- AL2 (alfin-like 2)
- AL3 (alfin-like 3)
- AL4 (alfin-like 4)
- AL5 (alfin-like 5)
- AL6 (alfin-like 6)
- AL7 (alfin-like 7)
- AT1G07480 (Transcription factor IIA, alpha/beta subunit)
- AT1G09060 (JmjC domain protein JMJ24)
- AT1G09250 (basic helix-loop-helix (bHLH) DNA-binding superfamily protein)
- AT1G11950 (Transcription factor jumonji (jmjC) domain-containing protein)
- AT1G23965 (transcription factor)
- AT1G23995 (transcription factor)
- AT1G62310 (transcription factor jumonji (jmjC) domain-containing protein)
- AT1G67310 (Calmodulin-binding transcription activator protein with CG-1 and Ankyrin domain)
- AT2G18969 (transcription factor/transcription regulator)
- AT3G06590 (basic helix-loop-helix (bHLH) DNA-binding superfamily protein)
- AT3G12320 (uncharacterized protein)
- AT3G16940 (calmodulin-binding transcription activator)
- AT3G17100 (sequence-specific DNA binding transcription factor)
- AT3G52100 (RING/FYVE/PHD-type zinc finger family protein)
- AT4G00990 (Transcription factor jumonji (jmjC) domain-containing protein)
- AT4G16150 (calmodulin-binding transcription activator 5)
- AT4G28990 (RNA-binding protein-like protein)
- AT4G30180 (uncharacterized protein)
- AT4G30410 (sequence-specific DNA binding transcription factor)
- AT5G06980 (uncharacterized protein)
- AT5G39240 (transcription factor UPBEAT-like protein)
- AT5G57760 (uncharacterized protein)
- AT5G59230 (transcription factor-like protein)
- AT5G64220 (Calmodulin-binding transcription activator protein with CG-1 and Ankyrin domain)
- ATRX (P-loop containing nucleoside triphosphate hydrolases superfamily protein)
- ATXR5 (TRITHORAX-RELATED PROTEIN 5)
- ATXR6 (TRITHORAX-RELATED PROTEIN 6)
- B160 (protein B160)
- BSH (transcription regulatory protein SNF5, putative (BSH))
- DUO3 (Homeodomain-like superfamily protein)
- EICBP.B (ethylene induced calmodulin binding protein)
- emb1579 (ATP/GTP-binding protein family)
- HAM1
- HAM2
- IBH1 (ILI1 binding bHLH 1)
- IBM1 (Transcription factor jumonji (jmjC) domain-containing protein)
- LUH (LEUNIG-like protein)
- MED21 (mediator 21)
- P1R1 (transcription factor)
- PAR2 (phy rapidly regulated 2)
- PRP40C (pre-mRNA-processing protein 40C)
- SLK1 (SEUSS-like 1)
- SLK2 (SEUSS-like 2)
- SLK3 (SEUSS-like 3)
- SR1
- UPB1 (transcription factor UPBEAT protein)
- VIP4 (leo1-like family protein)
- ZPR1 (binding protein)
- ZPR2 (binding protein)
- ZPR4 (ncRNA)

Genes annotated directly: enables, IEA (19):
- MED6 (RNA polymerase transcriptional regulation mediator-like protein)
- AT5G03220 (Mediator complex, subunit Med7)
- MED31 (SOH1 family protein)
- MED10A (Mediator complex, subunit Med10)
- MED22B (Surfeit locus protein 5 subunit 22 of Mediator complex)
- MED19A (mediator of RNA polymerase II transcription subunit 19a-like protein)
- AT1G26665 (Mediator complex, subunit Med10)
- AT5G19480 (mediator of RNA polymerase II transcription subunit)
- AT1G15790 (mediator of RNA polymerase II transcription subunit 15a-like protein)
- AT3G01435 (uncharacterized protein)
- AT1G16430 (Surfeit locus protein 5 subunit 22 of Mediator complex)
- AT5G03500 (Mediator complex, subunit Med7)
- CCT (RNA polymerase II transcription mediator)
- AT2G28230 (TATA-binding related factor (TRF) of subunit 20 of Mediator complex)
- NRB4 (mediator of RNA polymerase II transcription subunit 15a-like protein)
- AT4G32295 (histone acetyltransferase)
- AT2G28020 (mediator of RNA polymerase II transcription subunit)
- AT3G24150 (uncharacterized protein)
- AT4G09070 (TATA-binding related factor (TRF) of subunit 20 of Mediator complex)

Further genes annotated to more specific terms (89):
ADA2A, ADA2B, AN, AN3, AT1G05380, AT1G09040, AT1G10250, AT1G15770, AT1G15772, AT1G19330, AT1G23810, AT1G24200, AT1G24210, AT1G24220, AT1G24230, AT1G24250, AT1G27220, AT1G27240, AT1G27250, AT1G27260, AT1G27270, AT1G27280, AT1G55050, AT1G64490, AT1G70030,
AT2G01710, AT2G10440, AT2G14045, AT2G24530, AT2G25420, AT2G47210, AT3G03570, AT3G09180, AT3G22275, AT3G24093, AT3G24260, AT3G27100, AT3G28870, AT4G19190, AT4G31440, AT4G32820, AT4G33890, AT4G40050, AT5G09240, AT5G11680, AT5G15025, AT5G15030, AT5G15040, AT5G35610, AT5G36670,
AT5G37380, AT5G42060, AT5G58610, AT5G63900, AT5G67410, GAI, GCT, GIF2, GIF3, GIP1, HAC1, HAC12, HAC2, HAC4, HAC5, HOS15, HSBP, KELP, KIWI, MBF1A, MBF1B, MBF1C, PFT1, SAP18, SNL1,
SNL2, SNL3, SNL4, SNL5, SNL6, SRT1, TAF6B, TAFII21, TAFII59, TIP, TPL, TPR1, WHY1, WSIP2
